Organism: Homo sapiens
Source: ChEA3 tissue library, endocrine glands
Content: genes co-expressed with the factor in samples of this tissue

Co-expressed genes (300):
TMC8, PTPRC, GPR174, IKZF1, TRAJ3, ITK, P2RY10, RP11-402J7.2, IGHJ3P, DOCK2, IL16, ZNF366, ZBP1, ZAP70, RASA2, TRAJ22, TRAJ7, RCSD1, TRAJ12, TRAJ6, TRAJ18, SH2D3C, RIPOR2, SIDT1, RAB37,
CIITA, UBASH3A, HHIPL1, ITGA4, HSPB2-C11orf52, SPNS2, SLC7A10, TRAJ17, HSPB2, CCR7, MTHFD2P2, FAM47B, TRAJ32, RP4-803A2.1, RP11-111F16.2, DAOA, TRAJ10, TRAJ20, WDFY4, ARF1P2, TRAJ38, CYP51A1P1, EEF1GP7, RP11-797H7.1, ZNF670-ZNF695,
TRAJ26, COX4I1P2, TRAJ33, ALOX15, TRAJ11, TRAJ28, CUL9, LCK, SLC6A4, PHACTR3, TRAJ19, RP11-613F7.1, KIRREL3, NDNF, EEF1GP3, RP11-57C19.2, TCF7L2, RP1-228H13.1, ST13P15, MZB1, TPK1, CCR2, H3P36, RP11-9D8.1, TRAJ31,
GAPDHP62, RPS12P26, TRAJ24, SNCAIP, MTCO2P2, GOLGA6L1, CYTIP, RPL32P1, CCDC196, IL10RA, CYP2R1, KRT17P8, TRAJ13, LDHAL6A, ZNF831, TRAJ14, IRGM, HSPE1P10, PTGDR, VWA2, AC092933.4, SIT1, TRAJ27, DAPK1, NPAP1P4,
GLIPR1L2, MDGA1, LRRC18, ITGAL, ARHGAP30, DENND2A, NLRC3, UBE2F-SCLY, TRAJ39, HERPUD2, TRAJ1, NCF1, TRAJ4, SPATA31C1, TRAJ44, TRAJ16, RP3-403A15.5, RPS27P29, TOMM20P2, TPRG1, TMPRSS7, LTO1, RP11-294O2.1, CSF2RB, ASS1P1,
CYB5R4, CCT8P1, ZFX, MLKL, CCDC88B, REEP6, PAOX, FOLH1, SLC30A3, DTHD1, TRAJ29, CMPK2, IL7R, HSF5, TRAJ36, RP11-444B24.2, SIRPB2, ADGRF2P, CA6, FGL2, AC013264.1, TRBJ1-5, APOF, CTF1, SHISAL2A,
RASAL3, GVINP1, CARD11, CADPS, E2F3P1, JAK3, ZNF879, KLRB1, GAPT, MTND5P9, MAS1, CFAP20DC, SSH2, PZP, SH2D1A, SMIM11, RPS4XP17, ADCY7, IGHVII-44-3, TRAJ21, SPATA2L, ITGB2, C9orf72, ITGAX, IGKV1-12,
JTB, SLC2A3, TRAJ30, MTND2P16, TRAF3IP3, ARHGEF28, RP11-34E5.4, TRBJ1-2, TRAJ42, RP11-7D5.2, CARD8, TRAJ23, TIMM10B, PDE6A, FCRL3, PODNL1, TMC7, MS4A1, TRAJ5, CR2, RAB42, ARHGAP45, RABAC1, PAQR7, LYRM9,
TIGIT, TNFSF8, NFAM1, AOAH, QNG1, RPL23AP74, TRAJ9, CORO1A, ATP2A3, PIK3AP1, NLRC5, ZNF114, TRBC1, FAM30B, CMSS1, NBPF3, DOCK8, GPR65, GBP5, REEP2, CTC-543D15.1, DOCK10, DYNC2H1, CENPUP2, NCKAP1L,
C5AR2, IGHJ2P, ATM, CD5, RP11-544A12.5, CD79B, TRAJ37, ZFP14, TRBJ1-3, LRRTM1, NRN1L, RHBDD1, IGKV3-20, NOL12, SCN3B, JCHAIN, RPL21P8, TRIM7, AKNA, SSPOP, KDM2B, CD19, RPL21P135, P2RX5, CXCR6,
ABCB9, RP5-961K14.2, DYNC1I2, CTB-133G6.1, CD3D, INPP5D, PRELP, TRAJ35, EVL, RP4-701O16.5, CD247, TRAJ25, BNIP3P41, POU6F1, ITIH5, KCNA7, LCP1, DNAJC18, ANKEF1, S1PR4, EIF4EBP2, NAPSB, DMBX1, NUP210, TRAJ46,
RP11-467J12.4, ANAPC13, STMN3, NPC1L1, ABCA9, OPRD1, APOL3, RASSF2, TRAV23DV6, IGHV4-39, ITPKB, TRAJ8, SASH3, WNT9B, RP11-1094M14.8, BIRC3, IL2RG, TRAJ43, POLR2J4, C2orf92, CARMIL2, TRAJ48, FCRL5, AP005901.1, IGHJ5

Transcription factor: IRF4 (interferon regulatory factor 4)
